# negative regulation of relaxation of smooth muscle (GO:1901081)

Organism: Homo sapiens
Source: miEAA, GO Annotations indirect mature

microRNAs (77):
hsa-miR-4441, hsa-miR-26b-5p, hsa-miR-3163, hsa-miR-769-5p, hsa-miR-5685, hsa-miR-181a-5p, hsa-miR-4742-5p, hsa-miR-6733-3p, hsa-miR-548ah-3p, hsa-miR-500b-3p, hsa-miR-548aj-3p, hsa-miR-548bb-3p, hsa-miR-4795-5p, hsa-miR-548aq-3p, hsa-miR-6739-5p, hsa-miR-650, hsa-miR-6754-5p, hsa-miR-3153, hsa-miR-3912-3p, hsa-miR-4639-3p, hsa-miR-335-3p, hsa-miR-548d-3p, hsa-miR-575, hsa-miR-642b-3p, hsa-miR-153-5p,
hsa-miR-23c, hsa-miR-4269, hsa-miR-5190, hsa-miR-4690-3p, hsa-miR-6733-5p, hsa-miR-548ae-3p, hsa-miR-548x-3p, hsa-miR-548j-3p, hsa-miR-302b-5p, hsa-miR-642a-3p, hsa-miR-340-5p, hsa-miR-181c-5p, hsa-miR-130a-5p, hsa-miR-4711-5p, hsa-miR-548z, hsa-miR-4668-3p, hsa-miR-338-3p, hsa-miR-181d-5p, hsa-miR-6794-3p, hsa-miR-127-3p, hsa-miR-194-3p, hsa-miR-6778-5p, hsa-miR-1827, hsa-miR-4270, hsa-miR-4676-5p,
hsa-miR-23a-3p, hsa-miR-1233-5p, hsa-miR-302d-5p, hsa-miR-26a-5p, hsa-miR-23b-3p, hsa-miR-7847-3p, hsa-miR-548c-3p, hsa-miR-4262, hsa-miR-4692, hsa-miR-548ac, hsa-miR-593-5p, hsa-miR-6715b-5p, hsa-miR-4514, hsa-miR-9500, hsa-miR-548h-3p, hsa-miR-6499-3p, hsa-miR-4443, hsa-miR-4465, hsa-miR-548am-3p, hsa-miR-4668-5p, hsa-miR-6776-5p, hsa-miR-3612, hsa-miR-3613-3p, hsa-miR-211-3p, hsa-miR-1297,
hsa-miR-181b-5p, hsa-miR-767-5p
